Organism: Homo sapiens
Source: miEAA, miRPathDB GO Biological process mature

microRNAs (21):
hsa-let-7a-2-3p, hsa-let-7g-3p, hsa-miR-1276, hsa-miR-146a-3p, hsa-miR-186-5p, hsa-miR-193b-3p, hsa-miR-218-5p, hsa-miR-296-3p, hsa-miR-31-5p, hsa-miR-34a-5p, hsa-miR-3940-5p, hsa-miR-4507, hsa-miR-4766-5p, hsa-miR-5693, hsa-miR-615-3p, hsa-miR-652-3p, hsa-miR-6822-3p, hsa-miR-6839-3p, hsa-miR-760, hsa-miR-8057, hsa-miR-877-3p

microRNA set: DNA packaging
